Organism: Homo sapiens
Source: Enrichr library Virus-Host PPI P-HIPSTer 2020
Set type: human proteins that interact, or are predicted to interact, with a virus or viral protein
Resource: http://phipster.org/

Genes (83):
- APP (amyloid beta precursor protein)
- ARHGEF4 (Rho guanine nucleotide exchange factor 4)
- ATM (ATM serine/threonine kinase)
- B2M (beta-2-microglobulin)
- BAG3 (BAG cochaperone 3)
- BOLL (boule RNA binding protein)
- BRCA1 (BRCA1 DNA repair associated)
- BRDT (bromodomain testis associated)
- CD8A (CD8 subunit alpha)
- CDK2 (cyclin dependent kinase 2)
- CELF5 (CUGBP Elav-like family member 5)
- CELF6 (CUGBP Elav-like family member 6)
- CSNK2A1 (casein kinase 2 alpha 1)
- CTNNB1 (catenin beta 1)
- CUTA (cutA divalent cation tolerance homolog)
- DYNLL1 (dynein light chain LC8-type 1)
- EGFR (epidermal growth factor receptor)
- ELAVL1 (ELAV like RNA binding protein 1)
- ESR1 (estrogen receptor 1)
- EZR (ezrin)
- FHL2 (four and a half LIM domains 2)
- FN1 (fibronectin 1)
- GRB2 (growth factor receptor bound protein 2)
- GSK3B (glycogen synthase kinase 3 beta)
- HNRNPA0 (heterogeneous nuclear ribonucleoprotein A0)
- HNRNPA1 (heterogeneous nuclear ribonucleoprotein A1)
- HNRNPA2B1 (heterogeneous nuclear ribonucleoprotein A2/B1)
- HNRNPA3 (heterogeneous nuclear ribonucleoprotein A3)
- HNRNPDL (heterogeneous nuclear ribonucleoprotein D like)
- HNRNPK (heterogeneous nuclear ribonucleoprotein K)
- HNRNPM (heterogeneous nuclear ribonucleoprotein M)
- HNRNPR (heterogeneous nuclear ribonucleoprotein R)
- HSP90AA1 (heat shock protein 90 alpha family class A member 1)
- LARP7 (La ribonucleoprotein 7, transcriptional regulator)
- LRRK2 (leucine rich repeat kinase 2)
- MSN (moesin)
- NOL8 (nucleolar protein 8)
- NPM1 (nucleophosmin 1)
- NUCLEOLIN (nucleolin multifunctional protein)
- PABPC1 (poly(A) binding protein cytoplasmic 1)
- PCBP1 (poly(rC) binding protein 1)
- PFAS (phosphoribosylformylglycinamidine synthase)
- PTBP2 (polypyrimidine tract binding protein 2)
- PUF60 (poly(U) binding splicing factor 60)
- RBM25 (RNA binding motif protein 25)
- RBM4 (RNA binding motif protein 4)
- RBM8A (RNA binding motif protein 8A)
- RBMS1 (RNA binding motif single stranded interacting protein 1)
- RNPS1 (RNA binding protein with serine rich domain 1)
- RPL24 (ribosomal protein L24)
- RPS20 (ribosomal protein S20)
- SBDS (SBDS ribosome maturation factor)
- SF3B4 (splicing factor 3b subunit 4)
- SF3B6 (splicing factor 3b subunit 6)
- SFN (stratifin)
- SFPQ (splicing factor proline and glutamine rich)
- SPEN (spen family transcriptional repressor)
- SRC (SRC proto-oncogene, non-receptor tyrosine kinase)
- SREK1 (splicing regulatory glutamic acid and lysine rich protein 1)
- SRSF1 (serine and arginine rich splicing factor 1)
- SRSF10 (serine and arginine rich splicing factor 10)
- STAT1 (signal transducer and activator of transcription 1)
- STAT3 (signal transducer and activator of transcription 3)
- SUMO2 (small ubiquitin like modifier 2)
- SYNCRIP (synaptotagmin binding cytoplasmic RNA interacting protein)
- SYVN1 (synoviolin 1)
- TARS1 (threonyl-tRNA synthetase 1)
- TIAL1 (TIA1 cytotoxic granule associated RNA binding protein like 1)
- TP53 (tumor protein p53)
- TRIB3 (tribbles pseudokinase 3)
- TRIM28 (tripartite motif containing 28)
- TTN (titin)
- U2AF2 (U2 small nuclear RNA auxiliary factor 2)
- UBD (ubiquitin like modifier D)
- VARS1 (valyl-tRNA synthetase 1)
- VCAM1 (vascular cell adhesion molecule 1)
- YWHAB (tyrosine 3-monooxygenase/tryptophan 5-monooxygenase activation protein beta)
- YWHAE (tyrosine 3-monooxygenase/tryptophan 5-monooxygenase activation protein epsilon)
- YWHAG (tyrosine 3-monooxygenase/tryptophan 5-monooxygenase activation protein gamma)
- YWHAH (tyrosine 3-monooxygenase/tryptophan 5-monooxygenase activation protein eta)
- YWHAQ (tyrosine 3-monooxygenase/tryptophan 5-monooxygenase activation protein theta)
- YWHAZ (tyrosine 3-monooxygenase/tryptophan 5-monooxygenase activation protein zeta)
- YY1 (YY1 transcription factor)

Set: Human papillomavirus type 67 E2
